Organism: Homo sapiens
Source: Harmonizome dataset DisGeNET Gene-Disease Associations
Set type: disease
Association: gene-disease associations curated from genetic association studies
Measurement: genetic association by data aggregation from genome-wide association and other genetic association studies

Genes (554):
A2M, AACS, AANAT, ABCA9, ABCC9, ABO, ABTB3, ACE, ACIN1, ACOXL, ACSM1, ACSM3, ACTN3, ACTR6, ADAMTS12, ADAMTS19, ADAMTS6, ADAMTSL3, ADCY2, ADD3, ADGRA3, ADGRB3, ADGRF5, ADGRG6, ADGRG7,
ADIPOQ, ADK, AFF3, AGTR1, AHRR, AK9, AKAIN1, AKAP6, AKAP7, AKR1E2, ALDH1A2, ALDH1L1, ALG14, ALPK2, ANK2, ANK3, ANKRD44, ANO2, ANO4, AP1AR, AP3D1, APBA1, APH1A, AR, ARF1,
ARHGAP42, ARHGEF3, ARHGEF38, ARNT2, ARSF, ASB18, ASCC2, ASIC2, ASTN2, ATF6, ATP2B2, ATP6V0D2, ATP8B1, ATXN10, ATXN2, B4GALNT3, BACH1, BATF, BBS9, BCAT2, BCL2, BEST1, BEST3, BFAR, BGLAP,
BMP4, BNC2, BOC, BPIFA3, BTAF1, C1orf141, CA10, CACNA1C, CACNA2D1, CALM1, CALM2, CALM3, CALN1, CAND1, CAPZB, CBFA2T3, CCDC18, CCDC68, CCDC91, CCNG2, CD163, CD163L1, CD226, CD96, CDC42SE2,
CDH13, CDH2, CDH7, CDH8, CDK5RAP1, CDO1, CELF2, CERS6, CFAP144, CHD7, CHL1, CHN2, CHODL, CHP1, CHST9, CIT, CLPB, CMC1, CMTM7, CNNM1, CNTFR, CNTLN, CNTNAP2, COL13A1, COL1A2,
COL23A1, COL24A1, COMP, CRACD, CRADD, CREB5, CRX, CSMD1, CSMD3, CTDSP2, CTIF, CTNNA3, CTNNB1, CTNNBIP1, CTNND2, CYB5R3, DAB1, DAW1, DCC, DDX56, DDX60L, DENND4A, DEPDC4, DEPTOR, DGAT2L6,
DGKB, DIP2C, DISC1, DLEU7, DLG2, DMD, DNAAF11, DNAH14, DNAH6, DNAH8, DNAJC1, DNAJC24, DNHD1, DNMBP, DOCK1, DOCK2, DOCK5, DOCK8, DOK5, DPF3, DPP10, DPP9, DPYSL3, DRAM1, DYRK1A,
ECT2L, EDNRA, EGFR, EIF2AK2, EIF4G3, ELAPOR2, ELK3, ENOX1, ENPP3, EPB41L1, ERBIN, ERP44, ESR1, ESR2, ESRRG, EXPH5, EYA2, EYS, FAM184A, FBH1, FBN1, FBN2, FBXL18, FBXW7, FHIT,
FHOD3, FRMD4A, FRMPD4, FTO, FYB2, GABBR2, GALNT11, GALNT16, GATC, GBE1, GC, GFRA1, GH1, GHR, GHRHR, GLB1, GLRA1, GLRX, GNA14, GNG4, GOT1, GPHN, GPR50, GPR63, GRB14,
GRID1, GRIK1, GRIK3, GRM5, GRM7, GSAP, GSTCD, GUCY1A2, HGF, HPS5, HSD17B12, HSPG2, HYCC1, IGF1, IGFBP7, IL17RC, IL23R, IL6, ILF3, INTS12, IPMK, IQCE, IQCJ-SCHIP1, IRF2, ITGB6,
ITGB8, ITPK1, JAZF1, JPH1, KATNIP, KAZN, KCNC2, KCNIP4, KCNT2, KDM4C, KERA, KIAA0513, KIAA1217, KIF1C, KIF9, KLF12, KLRD1, L3MBTL4, LARGE1, LARS2, LATS2, LBX1, LCMT2, LDLRAD4, LEP,
LEPR, LHFPL6, LHPP, LIG3, LIPC, LIPK, LONRF1, LOX, LOXL3, LOXL4, LRCH1, LRMDA, LRP1B, LRRC4C, LRRC7, LRRTM3, LUZP2, LYN, MACROH2A1, MAGI1, MAML2, MAPK6, MAPK7, MAPRE2, MARCHF1,
MARK4, MATN1, MBTPS1, MCF2L2, ME3, MEIS2, METTL25, MFN1, MGST1, MID1IP1, MMP26, MMP3, MNX1, MRPL24, MSC, MSMO1, MTMR11, MTNR1A, MTNR1B, MTUS2, MYBPC1, MYLK, MYO16, MYO1B, MYOM1,
NAALADL2, NALCN, NALF1, NBEAL1, NDUFAF2, NELL1, NELL2, NETO1, NFATC2, NIPBL, NLGN1, NOD1, NOX4, NPNT, NPRL3, NR1I2, NR5A2, NREP, NRG3, NRXN1, NSUN6, NT5DC1, NTF3, NUCKS1, NUFIP2,
NUMB, ODR4, OPCML, OR2T33, OSBPL10, OSTF1, PALLD, PALM2AKAP2, PAN3, PAPPA2, PARD3B, PARM1, PARS2, PATJ, PAX1, PAX3, PCDH10, PCDH15, PCDH7, PCDH9, PCNX2, PDE1C, PDE4B, PDE4D, PDE4DIP,
PDE7B, PDGFC, PDSS1, PDZD2, PGCKA1, PHACTR2, PHAF1, PHC1, PITX1, PKD1L1, PLCH1, PLCL1, PLCL2, PLXNA2, PLXNC1, POC5, POMP, PPP1R37, PPP2R2C, PPP2R5E, PRCP, PREX1, PRICKLE2, PRKCD, PRKCH,
PRKG2, PRKN, PRMT2, PSKH2, PSMD4, PTER, PTGFR, PTH2R, PTPRD, PTPRK, PTPRN2, PUDP, PXDNL, RAB12, RAB17, RAMP1, RBFOX1, RELL1, RELN, RERGL, REV3L, RFX3, RHOBTB3, RHOT1, RIMS1,
RIT2, RNF150, RORA, ROS1, RPL39L, RPS24, RPS6KA4, RSL1D1, RTCB, RUNX2, RYR2, RYR3, SBF2, SCAMP1, SCARA3, SCIN, SCML4, SEC16B, SEMA3E, SEMA6D, SERPINF2, SESTD1, SFPQ, SFRP4, SGCZ,
SGK1, SH2B3, SIPA1L2, SKAP1, SLC14A2, SLC16A4, SLC24A2, SLC39A8, SLC4A4, SLC60A2, SLC9C2, SMS, SMUG1, SNTG1, SNX29, SNX8, SOCS3, SORCS2, SORCS3, SOSTDC1, SOX6, SPAG16, SPATS2L, SPDYA, SPRED1,
SPRY4, SRGAP1, SRSF1, SSBP2, ST6GALNAC3, ST8SIA5, STAB2, STARD13, STAT3, STIM1, STK32C, STK38L, STPG2, STX18, STXBP4, SYCP2L, SYN2, SYNPR, TAFA1, TANGO2, TANGO6, TBC1D31, TBC1D5, TBX1, TCP10L,
TENM3, TENT4B, TGFB1, THRSP, THSD4, TIMP2, TLE1, TLL2, TLR10, TLR4, TM9SF4, TMEM131, TMEM131L, TMEM132C, TMEM135, TMEM164, TMEM182, TMEM51, TMIGD3, TMTC4, TNFRSF11B, TNIK, TOX, TP63, TPH1,
TRAM2, TSC22D1, TSEN15, TSHZ2, TSPAN11, TSPAN5, UNC5D, USP26, UTRN, VAMP5, VDR, VPS16, VPS37C, WARS1, WDFY4, WDR26, WDR59, WRN, WWOX, YY1, ZDHHC15, ZFAND3, ZMAT1, ZMAT4, ZNF385B,
ZNF423, ZNF438, ZNF536, ZPLD1

Gene set: Adolescent Idiopathic Scoliosis
Link: https://www.disgenet.org/browser/0/1/0/C0410702
